Gene set: PMC4051124-1471-2164-15-256-S11.XLSX-WES MSMD-STAT1-Target STAT1
Species: Homo sapiens
Database: Enrichr library Rummagene transcription factors
Study: PMC4051124
Set type: gene sets mined from supplementary tables of open-access papers
Resource: https://rummagene.com/

Genes (258):
ABCA9, ABLIM3, ACBD6, ACIN1, ADAD1, ADGRF1, AFAP1, AGAP1, AHNAK, AIRE, ANKMY2, ANKRD29, ARHGAP20, ARHGAP21, ARHGEF10L, ARHGEF18, ART5, ASCC3, ATP8B4, BACH1, BEND6, BPIFA3, BUB1, CA1, CADM4,
CAMSAP2, CASP7, CATSPERB, CCDC66, CCDC88B, CD101, CDH19, CEMIP, CFAP20DC, CFAP58, CFP, CHIA, CKAP2, CNGA3, COL19A1, COL5A1, CRY1, CRY2, CST9, CST9L, CST9LP1, CTPS1, CYP4A11, CYP4A22, DDI2,
DDX43, DEK, DLGAP4, DMRTB1, DNAAF9, DNAH7, DNAI2, DPAGT1, DTL, EFCAB14, EFCAB3, EIF5B, ELAPOR2, ELMO2, EMC1, EPB41L4A, EPHB3, ESCO2, F11R, FBXO15, FILIP1, FLT3, GABRP, GALNT18, GAS2L3,
GJA10, GLB1L2, GNL3L, GPR85, GSAP, HIC2, HSD17B8, HSD3B1, HSD3B2, HUS1B, HYDIN, IFIT1, IFIT1B, IFT38, IGDCC4, IKBIP, IL18R1, ILRUN, IPO13, IST1, JAZF1, KAT2B, KBTBD7, KCND1, KIF20A,
KIRREL1, KMT2C, KPRP, KRT23, L3MBTL4, LAMA2, LGALS8, LIMCH1, LMBR1L, LRRC23, LYAR, MAGEA10, MAGEA11, MAGEA3, MAGEA4, MAGEA6, MAGEA8, MAGEA9, MAGEA9B, MAP7, MBNL1, MCM6, MFSD6, MICA, MICB,
MKI67, MMEL1, MPEG1, MRPS21, NARS2, NCAM2, NDNF, NDUFV3, NEFH, NELL2, NID2, NLRP2, NLRP7, NPAS2, NTS, NUMA1, NUP43, NUP88, OR13C8, OR2F2, OR4D10, OR4Q3, OR5P2, OR6X1, OR8J2,
OR8J3, OSMR, OTOF, P2RX5, PARD3, PCK2, PDE11A, PI15, PIK3C2A, PKD1L1, PLEKHG1, PLEKHG4, PLSCR4, POFUT3, POGK, POSTN, PPT2, PREX2, PSD2, PTCD1, PXMP2, RAB28, RANBP3L, RAPGEF4, RASSF6,
RDH13, RHBDL2, RHOBTB1, RINT1, RITA1, RNF139, RNF26, ROS1, RPN2, RRH, RWDD2B, RYR1, SACS, SALL1, SAMD15, SARDH, SCMH1, SCNN1B, SEC24B, SEMA3F, SERPINB8, SFSWAP, SI, SLC19A3, SLC22A10,
SLC22A25, SLC22A9, SLC25A36, SLC30A9, SLC46A2, SLC5A11, SLC6A13, SPAG1, SPAG17, SPAST, SPIB, SPP2, SRA1, SRRD, SRRM2, ST3GAL4, STAT1, STEAP2, STIP1, STOML1, STYXL1, SYNE1, TAF1, TAF1L, TAP2,
TBC1D17, TBCK, TBX5, TCFL5, TEDDM1, TENM1, TET1, TEX15, THY1, TLCD5, TMEM115, TMEM141, TMEM37, TMEM82, TMPRSS11B, TP53BP2, TRAT1, TRPM8, TSSK3, TTLL2, UGT1A3, UGT1A4, UGT1A5, USP35, UTRN,
VPS13B, VPS72, VTCN1, WNK1, XCR1, XRCC3, ZAR1, ZSCAN20
